Organism: Homo sapiens
Source: Harmonizome dataset Klijn et al., Nat. Biotechnol., 2015 Cell Line Gene Expression Profiles
Set type: cell line
Association: gene-cell line associations by differential expression of gene across cell lines
Measurement: gene expression by RNA-seq

High expression (780):
CTNNB1, DNAJB11, TMPRSS5, PDIA6, CYP2S1, ZW10, OVOL3, PTS, FUT4, GLB1L2, ATP6V1C2, SLC35C1, STPG4, ASAP2, PLS1, ACAD9, TIRAP, RPN1, ADAP1, ITGB1BP1, CASK, PCYT2, TIMM8B, MAP2K3, EPB41L1,
UBE4A, TMEM126A, SMPD2, PLCD3, PCSK7, FAM86JP, TYW1B, ZPR1, CYSTM1, ST14, AQP6, CATSPERZ, BUD13, FCGBP, GMDS, OGFRP1, TTC12, EI24, CCNP, LLGL2, HPDL, SMC5-DT, FOXRED1, H2AX, RRM2,
HSPA5, CDR2L, ULBP3, RPUSD4, ULK4, PPIL6, PRDM10-DT, ESAM, LOC100131373, PJA1, CEMIP, CLN6, POTEJ, ANKS6, PRAG1, MRM1, TMEM50B, WDR11, MIR4754, ALG9, ATAD3C, ALDH3A2, PLAAT3, ITPKA, MANF,
POTEI, PDIA3, RNF26, ZFP36L2, HYOU1, RPP25, MTMR2, HMBS, PRXL2B, CSKMT, R3HCC1, VILL, MIR1229, KCNK6, DCAF13P3, ZNF321P, BCL2L1, CCNQ, DNAJC3, EEPD1, ZDHHC20, THEM6, ABHD15, PBK, PDIA3P1,
CSTF2, LOC100506325, ADGRF3, SLC35A2, KRTCAP3, FAM135A, SDHD, REEP4, PCOTH, CDK2AP2, TRIM35, MIR4657, TNFRSF1B, FUT2, DHRS4L2, MIR4315-1, IRAK1, CUL5, LINC00235, MIR4641, ACAD8, KLF4, TPM3P9, MTUS1, SLC38A5,
CRELD2, EFNB1, YWHAH-AS1, TRNP1, LRFN4, ANO1, C1QTNF9B, PLP2, LOC100128979, TSEN54, SPNS2, HSPA8, SLX1A, CCNI2, SPR, SDF2L1, GJD3, PINX1, SH3BGRL2, CTSH, DCPS, MIR548D1, AHR, H3-5, RAB40B,
ITSN1, DHRS4L1, FDX1, KIF4B, DNAH12, MIR548AA1, PDIA4, C12orf75, CDKL5, NCAPD3, JRKL, MIR3610, RAB20, GATM, CYB561D1, TEX261, ZNF202, ISY1-RAB43, MTFP1, ETV7, USP28, ZFPM1, SDCBP2, TRAK1, CAPN5,
AGPAT2, CENATAC, PTPRH, BSX, OIP5, SRPRA, DLEC1, AGMAT, ZNF664-FAM101A, LOC100130428, PLPBP, LY6G5C, FRK, STAG1, ZNF816-ZNF321P, ODC1, DMTN, HSP90B3P, SLC39A14, FAM3A, MMP15, DCTN1-AS1, MMEL1, PHETA1, HID1,
CEP170B, CCDC134, AMN, ATP5MG, STK4-DT, ARCN1, SAPCD2, LOC401068, ITGB1BP2, CTBP2, ISY1, KALRN, DLAT, FA2H, GPX2, ZNF252P-AS1, GSTM4, GINS1, MIR3615, TLN2, NEK6, CCAR2, ABHD12, ACAA1, DPAGT1,
TNFRSF11A, ETV2, NCBP2AS2, MIPEPP3, MIR4720, UQCC3, CARMIL1, EIPR1, LMTK1, C1GALT1C1, ADAM9, UST, PIK3CB, MRPS22, KLHL25, GALNT12, LSR, KLF13, C11orf71, B4GALNT3, GAK, HNRNPCL1, DYNLT3, TMC7, CLPTM1,
SLK, MIR3656, LOC649330, LMBRD1, MRPL38, PLLP, LOC401010, PIWIL4, BUD23, STX3, HYKK, AXDND1, SIRAL1, MIR4469, THOC3, LINC01560, RBM26-AS1, HR, MIR4695, SNORD4B, RASAL1, PDSS2, FEN1, PARD6A, SLC25A39,
CLDN7, LOC124685, ANXA11, CLIC1, TMEM106C, TST, SNORD125, C11ORF48, CES2, PCDH1, SIK3, LOC100132272, SLC60A2, CLCN2, ESCO2, TMEM45B, RFC2, TMEM70, BCL6B, KCNQ1, RPP21, SLC8B1, AIFM2, TM2D2, FOXP4,
TSR2, GET4, ZMYND15, KCTD14, DTX2P1-UPK3BP1-PMS2P11, ECT2, MRPL58, GPSM2, SLC5A10, MYOM1, SLC25A10, CISD3, NFRKB, LOC286190, RAD51D, MIR3653, SMC5, ZNF774, BCL7B, FBXL22, C2orf72, TOMM40, SACK1G, PDHA1, MIR2110,
C1orf116, PMS2P9, SULF2, SLC45A3, MIR4315-2, SPCS2P4, PPP2R1B, MPZL3, RTN4R, STK32C, FTH1P3, ZNF706, MYRF, TMC5, LSM5, YY2, EZR, TEX28, KIF13B, NECTIN2, SNORD6, NAPRT, ZSCAN12P1, SNORD15B, FKBP1B,
AUP1, SLC35F2, MISO1, GCOM1, SUV39H1, MSLN, TMEM222, PLCB3, TMEM238, SPRYD3, CCDC120, C19orf73, PPDPF, TIMM8A, SIK2, COX7A1, LRRK1, ABHD16A, SNORD33, ROCK2, ARPIN-AP3S2, LACTB2, TSLIG3C, PSMA5, FAM156A,
MRPL49, SEC23B, TMEM139, SACK1H, SDC1, HSP90B1, TAF1L, PRKAR1B, MBNL2, RAG2, SLC10A5, BRCC3, ARHGEF12, UNC5CL, DUSP4, TASP1, SNORD103B, MRPL18, DCUN1D5, C6orf132, KATNBL1P6, RPS7, MANSC1, EPPK1, ABHD6,
NMU, PLEKHG6, SHROOM3, MIR1227, CA13, LRCH1, PITPNM3, SMCO4, CHORDC1, BAIAP2L2, SPTBN1, ATAD3A, H1-0, SNX9, NRARP, SELENOI, TMBIM1, LOC100287290, CDC14A, PRRG2, PLAAT4, SEMA4G, ERN2, SLC71A3P, LOC644936,
MPC1, MYO5C, INF2, MIR937, C9orf43, RAET1K, RALGAPA2, E2F6, TFR2, PVR, MIR3618, GSTP1, CPT1A, RDM1, TMEM62, NDUFC2-KCTD14, ABCA15P, ENTPD6, SNORD100, CXCL16, MLXIPL, PPP1CA, LOC100130987, ARID3C, TNIK,
TRMT61A, HSPH1, ST3GAL4, GSTCD, MFHAS1, SLC17A5, CD14, RPS6KB2, SNORD35A, PCYOX1, NBEAL2, DNAJC30, HNRNPUL2-BSCL2, CHMP6, PAFAH1B2, TRABD2A, LOC727896, MRPL57, AURKC, PAK1, SERPINB1, PPP1R27, SACK1E, ACER2, DCTN6,
LRRC1, AMIGO1, CCDC81, PAFAH2, AP3S2, GRIN2D, ZNHIT2, LOC100132731, THAP10, LOC100289361, MYBPC3, PAK6, IDH3G, TMEM52, PSMD3, PPIB, ACTL10, SIAE, TTLL13, ZDHHC3, SNORD88C, LOC642423, SLC43A2, EMD, GTF2A2,
MIR3652, AQR, LAMA3, POMGNT2, SNORA66, SFT2D1, CTSV, CENPM, BICDL3P, PMM2, ADGRG4, CEMIP2, DHDH, FAM86B3P, RELCH, BRI3BP, SNORA50C, ATP9B, COL9A3, POLDIP2, PTK6, C1D, KHK, SLCO4A1, SPA17,
RBM47, BRMS1, CHEK1, SLC43A1, RBBP7, SORT1, HEXA-AS1, APOOL, MIR1307, ABHD11, MIR4292, LIAT1, SLC2A1-DT, LOC100507258, MSANTD2, CPLANE2, FASTKD4, HNRNPUL2, TPPP, ETHE1, C6orf47, EMC10, COL5A3, UXT-AS1, SLC25A5-AS1,
SLC9A1, ASIP, TMPPE, SLC45A4, SNORD67, RNASEH1, MIR4701, PPP1R36, MICALL2, RASIP1, PRPS2, STEEP1, STT3A, SLC44A4, TNS4, TRIM39-RPP21, PDLIM2, LOC440300, LIPE, ACSS1, GTPBP6, LOC100294341, LOC100507002, LRP5, C11orf24,
ARL17A, TRAPPC4, MIR3651, MRPS18A, MANEA, CBX4, SNORD42A, TMEM123, MARK2, TMEM54, SNRPG, GOLGA2P7, PKMYT1, SLC25A5, GARIN5A, NAA20, KLF5, CXCR5, TRIB1, ACAA2, SPIN2A, PPP2CB, TVP23B, MIR4751, MRPL3,
CATSPERH, ACSM3, SLCO4A1-AS1, ALDH4A1, PLBD1, TRMT61B, AXIN1, LGALS4, ADAM32, CD9, TMEM44-AS1, ECE2, SF3B5, ADCK5, SNORA84, GDPD3, SPIN2B, MICA, DDX1, MIR4685, CLDN4, MYH14, SNX22, UNC93B1, UFSP1,
SNORD94, TCTA, TNK1, NUDT8, LSG1, TBC1D16, TNFRSF10A, GNL3L, GJC2, GFM1, VKORC1L1, STAT5A, MIR1291, ATF5, YWHAH, LOC100288846, GASK1B, ACRV1, RPL23AP64, FAM86C1P, CCDC47, FZD5, SH2D2A, URGCP, ANTKMT,
IFFO2, FBXO25, RETSAT, TMEM11, ACP1, PGAP6, TTLL12, LCOR, CANT1, MROH1, CEP55, SLC35B1, HSPE1, AKAP17A, SMIM45, MAL2, ARRDC4, HCCS, MID1IP1, SLC52A2, BIN3, SELENOW, CREB5, P3H4, GLTPD2,
RHPN1-AS1, GIT1, PLEK2, EMP1, IGSF9, KIF9, TOP1P1, XPO7, SNORA71A, RGS14, LOC730081, CEACAM1, TBCCD1, GSTM1, HSP90AA4P, LOC284009, TAF1B, SNORA2C, GPRC5A, AKAP1, MIR3176, SLC16A1, ZNF703, PRDX4, TSPAN3,
DGAT1, RAD9B, BHLHE41, ATP8B1, LYSMD4, ABHD2, ACADS, LINC00526, MALINC1, SLC35D2, LIPH, SCARNA22, PLIN4, KLHL31, GAN, PXYLP1, RAB10, SH2D4A, ISOC2, ESRRA, MAGT1, TMED10P1, MIR4741, MIR4722, TM4SF1,
UBL4A, RAD9A, YIF1B, SGK2, RPS6KA4, NCBP1, RNF39, GBP3, ILRUN, TMEM86B, P4HB, COA4, APMAP, ARMC7, NOL10, LOC100652972, JAG1, FHAD1, ETFA, ATAD3B, CASKIN2, XPNPEP1, SLC29A2, CIMIP7, EBP,
IL17D, MIR4723, LOC100506014, SNORA63, CD2AP, ADIPOR2, GPR35, C19orf33, CHN2, SLC66A2, FBXL14, PAQR4, RECQL4, TMEM60, CYP3A5, PYCR3, ACSL1, DGAT2, ELK1, RSPH9, LOC440600, MLYCD, FCGRT, TNFRSF10A-DT, ARHGAP4,
ATG101, MIR1248, PIK3R1, WWC1, SNORA1

Low expression (794):
LRRC37BP1, RNF146, CHST12, NAP1L1, TSPYL2, ROCK1, BMP2K, ERBIN, SIKE1, MPDU1, EDC3, ENTPD1-AS1, KLHL15, TCTN1, ENTPD1, CYP51A1, FCHSD2, LOC100507557, CYP51A1-AS1, GBE1, RAB29, ZMAT2, MOB1B, GTF2F1, PITPNC1,
STK36, PCED1A, UBE2E1, SUMO3, PELI3, CFAP126, SAT2, KDM4D, ZMYM4, USP13, RNF25, CYP20A1, TAB2, BBS10, FXR2, SDHC, EPOP, ZBTB6, FAM234B, CPNE2, TMEM254-AS1, CCDC22, ACADM, AGK, CCDC167,
SHPRH, RAB11FIP3, SENP7, GGH, TMEM268, NT5C3B, DNMT3A, KIFAP3, UBE2D4, FNBP1, ZNF32, CROT, IFT70A, NXPE3, NT5M, CCDC102A, EID1, ERO1B, NEDD4, PALS2, PAM, STARD3NL, NIN, GAB1, GNG10,
CLASP1, SMIM30, KLHL23, TAF9B, LOC100506844, PECR, ZNF260, ZNF268, PPIL4, TP53, FOXO3B, SAMTOR, TUT4, LOC100652897, RELL2, ABHD8, RANBP2, NUP43, FSIP1, ZKSCAN8, C1QTNF3, WDR35, CIRSR, KIAA1586, HLTF,
SOX12, FKBP5, GDF11, ERCC3, NICOL1, SLC25A4, TCEAL1, CCDC91, GABARAPL1, NSMCE1, SEMA4C, CHST14, ZMYM5, ZNF527, FOXO1, LOC100130950, AMMECR1L, SMYD3, CCDC136, GDAP1, MVB12A, ZNF358, TLCD4, ICA1L, DUSP5,
ACBD7, LINC00662, RBM34, RAB3GAP1, FOXP3, IL17RA, PJVK, CD276, GRHL1, WDR26, IWS1, TBC1D32, RAD51C, ARID4B, ZNF594, TRAF1, SLC35E3, GABBR1, HVCN1, ZNF605, LINC00674, ZSCAN26, ZBTB41, PDPR, PGBD1,
ALG10B, KLHL5, MTCL2, MIR1182, ZNF850, LOC646762, RTL8A, PAIP2B, CPLANE1, TMEM17, PM20D2, SSBP2, RNF2, ST3GAL5, ZNF383, DISC1, PHOSPHO2-KLHL23, SRSF11, SMARCAL1, RHOBTB3, ZNF559, ATP6V0E2, MNS1, HSPA4L, LATS1,
WDR33, ATP6V0E2-AS1, KIAA1549, HARS2, PIGZ, TOMM20, ZNF618, RNF157-AS1, FMNL3, SKIDA1, CEP126, PCMT1, FBXL2, ORAI2, SNTA1, NPHP1, MSANTD4, TBCE, RILPL1, MYO5A, ZNF248, CSRP2, SAMD4A, ZNF567, GAMT,
KBTBD7, C1orf216, MORN4, RTL8C, TBL1X, LOC100128288, MGA, ZER1, WHRN, MRPL30, GRIP1, CSTPP1, DENND5A, LRP12, KIF3C, DNAAF4, RDX, ECHDC2, SELENOM, MYL6B, TBKBP1, FHL3, ZNF480, MPP1, DTD1,
MTR, ELOVL5, ZFP69, NRDE2, EXO5, TSNAX-DISC1, CLTCL1, ZNF613, IMPACT, WDFY3, TP73, FJX1, ZNF655, KANSL3, RFX5, B4GALT6, SIMC1, NTPCR, CDC42EP3, TCP11L1, ASIC1, IAH1, ZNF284, TMCC2, TMCO1,
KIF28P, HPS5, EFHC1, FAM228B, FAM117A, SH2B2, ZNF391, CYP2U1, LDAH, HTR7P1, KCNMB3, PRXL2A, FAM171B, RBM8A, DESI2, PRKD3, CERCAM, PHGDH, TMEM158, CNST, ZFP69B, ADAMTS6, NLGN2, GNPDA2, ARL4D,
GRK3, ZNF286B, PANX2, LOC100133286, PLEKHG2, ZFP14, MED12L, PFN2, ZNF845, GGT7, ZDHHC4, ZNF420, FBXO6, SYNM, KATNA1, AHCTF1, PFN4, FADS1, DNAJC24, FBXO41, LINC01816, ZNF827, TRPC1, FAM89A, RNF130,
NEK1, PKIG, ARHGEF17, TPST1, CLIC4, NSMCE3, MEX3A, PROB1, ZNF223, ZNF615, NME4, TSNAX, CBR1, BAG2, KCNMB4, KCTD15, LINC00471, PSAT1, MRAS, ZC3H12C, TMOD2, REV1, IQCJ-SCHIP1, AGL, AP1M1,
ZNRF2P2, PPIC, PRICKLE1, SCHIP1, CRYBG3, ALKBH3, TMEM225B, SCRN1, EIF5B, TTC23L, ANKRD44, DCAF6, NBEA, VPS16, NR3C1, SLC29A4, THEM4, OSBPL6, HSDL1, QKI, GALNT11, TCEA2, CCDC39, IRS2, ZNF529,
CAPRIN1, ZFP30, DYNC2I1, ZNF614, ASPNAT, ADSS2, ZNF211, GPR155, DTX3, TCEAL4, LRRC8C, LINC00294, SEPTIN7, LDHA, RNF114, PMM1, AKAP6, SCD5, LOC100128908, MXRA7, TTC14, STRADA, ZNF155, POGZ, PAIP2,
ZNF530, TBC1D4, CIAO1, EYS, RAB31, GNE, HHAT, PRKAR2B, WDR70, RIMOC1, MAN2B1, MR1, CIBAR1, L3MBTL1, PARP6, TET1, RIC8B, C11orf58, KLC2, TRIM6, SFSWAP, PEX19, KLHL41, ARHGEF26, SYNGR1,
FIGNL1, EXOC8, AMPD3, SYNGR3, APLP1, RAD23A, CAPS2, CHFR, ZDBF2, FERMT2, ITPR1, AKAP8L, C1orf21, FBXO27, ASAP3, ZFC3H1, IFT70B, R3HDM1, CCNT2, UBE2V1, LRCH3, PLOD2, VASH2, GPR19, LRGUK,
PDE4A, HEATR1, FRMD6, RIT1, LMOD1, PIP5K1A, TTC3P1, ZNF546, PBX2, IL11RA, NUDT19, KHDC4, LOC100132352, UQCC1, ZNF510, HSD11B1L, HIP1, GGPS1, LDB1, MTERF1, WDR83, TTC7B, ZNF266, FAM117B, CHCHD5,
BRD4, MDFIC, CNOT2, ANKRD33B, PHKA1, CSTF3, ZBED5, FUS, SFXN5, AMOTL1, ITGA1, RPRD2, NUDT17, WDR83OS, IFT140, TOR1AIP2, LDHB, PIAS3, DYNC2H1, MAGI2, CCR10, INPP4A, HSPA2, OSBPL8, FLJ37035,
PCDHGA4, LSS, ZSCAN20, DPF1, PDCD4, VMA22, PCDHGB1, PDCL, ZC3H11A, GAB3, ASAP1, PCDHGA11, ABL2, EIF4G3, UAP1, ADAM22, PTK7, CNIH3, CTSL, RRP15, TSLIG2, PCDHGB4, PCDHGA7, HIVEP3, PCDHGA12,
RIN3, ARL14EP, PAOX, LRRIQ3, RHOQ, ATP1A3, SSPOP, ZNF512B, CHST11, NUP210, DOCK4, CNOT11, SPIRE1, SAP130, BATF3, KCTD17, FBXO44, USP21, USP47, UBXN4, KLHDC9, SLC20A1, ZNF610, HDGFL2, PCDHGB7,
IL17RD, PLIN2, PCDHGA3, JMJD1C, LOC100506207, CHIC1, PCDHGC3, DMXL2, ULK1, ZNF844, PCDHGB3, PCDHGA5, DCAF8, PCDHGA2, F2R, CNOT8, P2RX5, ZP3, PPIE, RCOR3, MDM2, ZNF134, STOX1, CTR9, RNF144A,
FAR2, COX5B, PCDHGB5, ZBTB35, PCDHGC5, SLCO3A1, PCDHGC4, DPY19L2P3, FBXO43, RECK, FH, RICTOR, FBXL20, PTPRS, MAP7D3, SEPT5-GP1BB, CREB1, ADCY3, FAM78A, PCDHGA9, EIF3F, PPP1R12A, TGFB1, ICAM5, DEMA1,
NANOS1, PCDHGB6, ZSWIM4, EGLN1, CRPPA, FAM169A, TMEM45A, CCDC88A, FAM171A2, RNF157, PCDHGA10, VKORC1, VLDLR, SMARCAD1, SCOC, ZNF586, SH3BP5L, JCAD, ENKD1, TIPRL, PCDHGB2, PPFIA4, FBN1, KIF18A, NETO2,
PCDHGA6, NREP, GAREM2, FGFR1, ZNF695, ZNF518A, ZNF585B, ZFHX2, PRPF40B, HMG20B, PLCXD1, PCDHGA8, PROS1, ZMYM6, NPL, KIAA0586, XPOT, CBS, ACTR3, SEPTIN5, DIP2C, EEF2, BAZ2B, CEP170, RAI14,
SREK1, CDK17, DLX2, CD68, CDK14, PTPRU, SEMA6C, ZNF496, DRC8, TMCC1-DT, RFLNB, GSEC, PRDX6, C9orf40, ZNF83, ZNF37A, DCAF15, TMEM263, TOPORS, ARL9, LOC283887, MRPS21, LTBP2, CCDC93, UBLCP1,
GATAD2B, C11orf16, IER5, GON4L, HSPA12A, BDNF, LOC100130856, LGALS8, REEP1, FOXC1, RAB3IL1, PRCC, GTF2E1, NEO1, CHD6, JARID2, MYH10, LDB3, NAT14, OBSL1, FHOD3, CITED2, GNPAT, B4GALNT1, CCDC92,
EPS15, WEE1, CYBRD1, GLDC, NCKAP5L, PEDS1-UBE2V1, LAMC1, TUBB6, ZKSCAN8P1, BACH2, MYEF2, SLC46A1, KCTD10, ANKRD50, IFT74, FZR1, PPIP5K2, ODAD4, SLC5A3, SLC16A14, MYH15, UBE3A, UNG, RMP64, PCDHGA1,
PSMA1, NVL, LOC100130691, DCTN4, SIN3B, MAP3K2, GLIPR1L1, MEF2D, SKIL, NDUFA13, HAPSTR1, MOB3A, ZNF773, ANKZF1, ATOX1, S100PBP, DARS1, WIPF1, MAU2, EFR3B, DNAJC25-GNG10, PCAT6, ZNF514, ZNF791, HDGFL3,
NRCAM, CASS4, PPIG, MAPK8IP1, RBPJ, LINC00999, N4BP1, ENPP1, GPR156, WWTR1, CREB3L2, MGAT5B, ASCC3, DNAAF9, RUNDC3B, ZNF317, PGM1, ZNF141, PRKAB2, NKIRAS1, ADM, PDE2A, RPL27A, ANK2, MAPT,
ZKSCAN2, RO60, RASA4B, BOC, PLEKHO1, SLC26A10P, SMAD9, DNAH14, PLA2G4C, NFKBIA, ZNF839, SUGP1, MAP4K2, ZNF738, DDX59, QSER1, GAS5, POLR2D, RAP1GDS1, SOAT1, FAM53C, SNHG32, SPOPL, SNAPC1, ANO7,
ZNF281, DDX55, MTFR1L, RBM25, ZNF627, LOC100506679, IPO5P1, MED13L, UNC50, TERF2IP, ATXN2, LRP4, AKAP8, RABL2A, RASGRF2, STC2, MRPS6, SHISA4, GINM1

Gene list: KATO III
